Organism: Homo sapiens
Source: GenCC gene-disease validity submissions

Genes (1):
- PLA2G6 (phospholipase A2 group VI): definitive (autosomal recessive, Ambry Genetics); strong (autosomal recessive, Genomics England PanelApp); strong (autosomal recessive, Labcorp Genetics (formerly Invitae)) PMID:16783378 PMID:17033970; supportive (autosomal recessive, Orphanet); 1 more

Disease: neurodegeneration with brain iron accumulation 2A
Identifier: MONDO:0024457
